Disease: developmental and epileptic encephalopathy, 87
Species: Homo sapiens
Database: GenCC gene-disease validity submissions
Identifier: MONDO:0030059

Genes (1):
- CDK19 (cyclin dependent kinase 19): limited (autosomal dominant, Ambry Genetics); strong (autosomal dominant, Labcorp Genetics (formerly Invitae)) PMID:20563892 PMID:32330417; strong (autosomal dominant, G2P) PMID:32330417
